# Pontocerebellar hypoplasia type 4 ORPHA:166063

Organism: Homo sapiens
Source: Enrichr library Orphanet Augmented 2021
Set type: genes associated with a disease
Resource: http://www.orphadata.org/

Genes (101):
- ARRDC1 (arrestin domain containing 1)
- NELFA (negative elongation factor complex member A)
- REEP4 (receptor accessory protein 4)
- LIG1 (DNA ligase 1)
- SIVA1 (SIVA1 apoptosis inducing factor)
- RNF126 (ring finger protein 126)
- TSEN54 (tRNA splicing endonuclease subunit 54)
- RPS6KB2 (ribosomal protein S6 kinase B2)
- DUS1L (dihydrouridine synthase 1 like)
- PAXX (PAXX non-homologous end joining factor)
- SNRPB (small nuclear ribonucleoprotein polypeptides B and B1)
- NOC4L (nucleolar complex associated 4 homolog)
- TBL3 (transducin beta like 3)
- GET4 (guided entry of tail-anchored proteins factor 4)
- DHRS13 (dehydrogenase/reductase 13)
- C19orf48P (chromosome 19 open reading frame 48, pseudogene)
- TEPSIN (TEPSIN adaptor related protein complex 4 accessory protein)
- MRPL38 (mitochondrial ribosomal protein L38)
- ZNF296 (zinc finger protein 296)
- ACTR5 (actin related protein 5)
- LRRC45 (leucine rich repeat containing 45)
- PASK (PAS domain containing serine/threonine kinase)
- TEDC1 (tubulin epsilon and delta complex 1)
- TRAF2 (TNF receptor associated factor 2)
- LIME1 (Lck interacting transmembrane adaptor 1)
- NT5C (5', 3'-nucleotidase, cytosolic)
- BRMS1 (BRMS1 transcriptional repressor and anoikis regulator)
- RHOT2 (ras homolog family member T2)
- GTF3C5 (general transcription factor IIIC subunit 5)
- PNKP (polynucleotide kinase 3'-phosphatase)
- NUBP2 (NUBP iron-sulfur cluster assembly factor 2, cytosolic)
- TACC3 (transforming acidic coiled-coil containing protein 3)
- METTL17 (methyltransferase like 17)
- ADCK5 (aarF domain containing kinase 5)
- NSUN5 (NOP2/Sun RNA methyltransferase 5)
- NHERF1 (NHERF family PDZ scaffold protein 1)
- SLX1A (structure-specific endonuclease subunit SLX1A)
- NR2C2AP (nuclear receptor 2C2 associated protein)
- INTS11 (integrator complex subunit 11)
- ATG4D (autophagy related 4D cysteine peptidase)
- RAD9A (RAD9 checkpoint clamp component A)
- HAUS5 (HAUS augmin like complex subunit 5)
- SIRT7 (sirtuin 7)
- PPP1CA (protein phosphatase 1 catalytic subunit alpha)
- EEF1D (eukaryotic translation elongation factor 1 delta)
- RPL13 (ribosomal protein L13)
- FLAD1 (flavin adenine dinucleotide synthetase 1)
- DDX54 (DEAD-box helicase 54)
- RCE1 (Ras converting CAAX endopeptidase 1)
- WRAP73 (WD repeat containing, antisense to TP73)
- ZDHHC12 (zDHHC palmitoyltransferase 12)
- SLC25A39 (solute carrier family 25 member 39)
- RPUSD1 (RNA pseudouridine synthase domain containing 1)
- TRIM11 (tripartite motif containing 11)
- TMEM238 (transmembrane protein 238)
- COMTD1 (catechol-O-methyltransferase domain containing 1)
- GRK6 (G protein-coupled receptor kinase 6)
- PHKG2 (phosphorylase kinase catalytic subunit gamma 2)
- SIGIRR (single Ig and TIR domain containing)
- LLGL2 (LLGL scribble cell polarity complex component 2)
- DPH7 (diphthamide biosynthesis 7)
- YDJC (YdjC chitooligosaccharide deacetylase homolog)
- SMARCD2 (SWI/SNF related BAF chromatin remodeling complex subunit D2)
- C1orf35 (chromosome 1 open reading frame 35)
- KLHDC4 (kelch domain containing 4)
- DUS3L (dihydrouridine synthase 3 like)
- TRMT1 (tRNA methyltransferase 1)
- TELO2 (telomere maintenance 2)
- KIF22 (kinesin family member 22)
- NUP85 (nucleoporin 85)
- POLD1 (DNA polymerase delta 1, catalytic subunit)
- CCDC137 (coiled-coil domain containing 137)
- NOP2 (NOP2 nucleolar protein)
- SPOUT1 (SPOUT domain containing methyltransferase 1)
- TRABD (TraB domain containing)
- NCAPH2 (non-SMC condensin II complex subunit H2)
- PPP1R35 (protein phosphatase 1 regulatory subunit 35)
- SNRPA (small nuclear ribonucleoprotein polypeptide A)
- RPS2 (ribosomal protein S2)
- BRAT1 (BRCA1 associated ATM activator 1)
- FBXL6 (F-box and leucine rich repeat protein 6)
- RPS3 (ribosomal protein S3)
- OXLD1 (oxidoreductase like domain containing 1)
- RPL8 (ribosomal protein L8)
- MUTYH (mutY DNA glycosylase)
- DDX56 (DEAD-box helicase 56)
- RASSF7 (Ras association domain family member 7)
- GTPBP3 (GTP binding protein 3, mitochondrial)
- THOC6 (THO complex subunit 6)
- TOR2A (torsin family 2 member A)
- DDX39A (DExD-box helicase 39A)
- RPL18 (ribosomal protein L18)
- TYSND1 (trypsin like peroxisomal matrix peptidase 1)
- APRT (adenine phosphoribosyltransferase)
- CHTF18 (chromosome transmission fidelity factor 18)
- KRI1 (KRI1 homolog)
- IRF3 (interferon regulatory factor 3)
- MTFP1 (mitochondrial fission process 1)
- FBL (fibrillarin rRNA 2'-O-methyltransferase)
- KMT5C (lysine methyltransferase 5C)
- ACD (ACD shelterin complex subunit and telomerase recruitment factor)
